colchicine
Homo sapiens, DSigDB

Evidence: PubChem bioassay activity

Targets (18):
- AR (androgen receptor): Ratio Potency (uM) 0.00837973 uM; Ratio Potency (uM) 0.0171721 uM; Potency 0.0601 uM; Ratio Potency (uM) 0.0674001 uM
- ATAD5 (ATPase family AAA domain containing 5): Potency 0.4609 uM
- CXCL8 (C-X-C motif chemokine ligand 8): Potency 0.0473 uM; Potency 0.0531 uM
- CYP2C19 (cytochrome P450 family 2 subfamily C member 19): Potency 12.5893 uM
- CYP2C9 (cytochrome P450 family 2 subfamily C member 9): Potency 3.1623 uM
- CYP2D6 (cytochrome P450 family 2 subfamily D member 6 (gene/pseudogene)): Potency 0.7943 uM
- ESR1 (estrogen receptor 1): Ratio Potency (uM) 0.0128773 uM; Potency 0.0153 uM; Potency 0.0427 uM; ER Potency (uM) 0.0685896 uM
- GMNN (geminin DNA replication inhibitor): Potency 0.0046 uM; Potency 0.0337 uM; Potency 0.0398 uM; Potency 0.0422 uM
- KLF5 (KLF transcription factor 5)
- MDM2 (MDM2 proto-oncogene)
- MDM4 (MDM4 regulator of p53)
- NFE2L2 (NFE2 like bZIP transcription factor 2): Ratio Potency (uM) 0.029847 uM; Ratio Potency (uM) 0.0364132 uM; Ratio Potency (uM) 0.0381006 uM; Potency 0.075 uM
- NR0B1 (nuclear receptor subfamily 0 group B member 1)
- NR1H4 (nuclear receptor subfamily 1 group H member 4)
- PAX8 (paired box 8): AC50_uM 0.26 uM
- STK33 (serine/threonine kinase 33)
- TDP1 (tyrosyl-DNA phosphodiesterase 1): Potency 0.0164 uM; Potency 0.0473 uM; Potency 0.0668 uM; Potency 0.1884 uM
- VDR (vitamin D receptor)
